Charcot-Marie-Tooth disease type 4C
Xenopus laevis, Alliance of Genome Resources disease annotations

A Charcot-Marie-Tooth disease type 4 that has material basis in homozygous or compound heterozygous mutation in the SH3TC2 gene.

Identifier: DOID:0110183
Synonyms: Charcot-Marie-Tooth disease, demyelinating, autosomal recessive, type 4C; Charcot-Marie-Tooth disease, demyelinating, type 4C; Charcot-Marie-Tooth Neuropathy, type 4C; CMT 4C; CMT4C
Parent terms: is a Charcot-Marie-Tooth disease type 4; is a autosomal recessive disease
Evidence codes: IEA electronic annotation

Associated genes (1):
- sh3tc2.L (SH3 domain and tetratricopeptide repeats 2 L homeolog): implicated via orthology, IEA based on SH3TC2 (Hsa)
